Disease: aspergillosis
Species: Xenopus laevis
Database: Alliance of Genome Resources disease annotations
Description: An opportunistic mycosis that involves a spectrum of diseases of humans and animals caused by members of the genus Aspergillus infecting lungs, brain, kidney, heart, bone, eyes, sinuses, skin and gastrointestinal tract. It is a serious illnesses in people with a weakened immune system.
Identifier: DOID:13564
Synonyms: aspergilloses; infection due to Aspergillus
Parent terms: is a allergic disease; is a opportunistic mycosis; is a Fungal Lung Diseases; is a Hyalohyphomycosis
Child terms with annotated genes: invasive aspergillosis (22)
Evidence codes: IEA electronic annotation

Associated genes (7):
- chit1.S (chitinase 1 (chitotriosidase) S homeolog): implicated via orthology, IEA based on CHIT1 (Hsa)
- crp.2.L (C-reactive protein, pentraxin-related, gene 2 L homeolog): marker via orthology, IEA based on CRP (Hsa)
- crp.2.S (C-reactive protein, pentraxin-related, gene 2 S homeolog): marker via orthology, IEA based on CRP (Hsa)
- crp.4.L (C-reactive protein, pentraxin-related, gene 4 L homeolog): marker via orthology, IEA based on CRP (Hsa)
- crp.L (C-reactive protein, pentraxin-related L homeolog): marker via orthology, IEA based on CRP (Hsa)
- tlr1.L (toll-like receptor 1 L homeolog): implicated via orthology, IEA based on TLR1 (Hsa)
- tlr6.L (toll like receptor 6 L homeolog): implicated via orthology, IEA based on TLR6 (Hsa)

Further genes annotated to more specific terms (22):
- cftr.S (cystic fibrosis transmembrane conductance regulator S homeolog)
- fgf2.S (fibroblast growth factor 2 S homeolog)
- tlr9.L (toll like receptor 9 L homeolog)
- bpi.4.L (bactericidal permeability increasing protein, gene 4 L homeolog)
- ptx3.S (pentraxin 3 S homeolog)
- fgf2.L (fibroblast growth factor 2 L homeolog)
- vegfa.S (vascular endothelial growth factor A S homeolog)
- tnfrsf1a.S (TNF receptor superfamily member 1A S homeolog)
- dennd1b.S (DENN/MADD domain containing 1B S homeolog)
- cxcl8a.S (C-X-C motif chemokine ligand 8a gene 1 S homeolog)
- mbl2.L (mannose binding lectin 2 L homeolog)
- cxcr3.S (C-X-C motif chemokine receptor 3 S homeolog)
- cxcr3.L (C-X-C motif chemokine receptor 3 L homeolog)
- il1b.S (interleukin 1 beta S homeolog)
- ptx3.L (pentraxin 3 L homeolog)
- vegfa.L (vascular endothelial growth factor A L homeolog)
- dennd1b.L (DENN/MADD domain containing 1B L homeolog)
- cxcl8a.L (C-X-C motif chemokine ligand 8a gene 1 L homeolog)
- il1b.L (interleukin 1 beta L homeolog)
- cftr.L (cystic fibrosis transmembrane conductance regulator L homeolog)
- tnfrsf1a.L (TNF receptor superfamily member 1A L homeolog)
- plat.L (plasminogen activator, tissue L homeolog)
